Organism: Schizosaccharomyces pombe
Source: Gene Ontology annotations
Aspect: cellular component
Evidence codes: IBA biological aspect of ancestor

Genes annotated directly (1):
- swd3 (Set1C complex WD repeat protein Swd3): part of, IBA

GO term: NSL complex
A histone acetyltransferase complex that catalyzes the acetylation of a histone H4 lysine residues at several positions. In human, it contains the catalytic subunit MOF, NSL1/KIAA1267, NSL2/KANSL2, NSL3/KANSL3, MCRS1, PHF20, OGT1, WDR5 and HCF1.
Identifier: GO:0044545
Synonyms: non-specific lethal complex
Parent terms: is a H4 histone acetyltransferase complex
